Organism: Homo sapiens
Source: miEAA, GO Annotations indirect mature

microRNAs (86):
- hsa-miR-4663
- hsa-miR-24-3p
- hsa-miR-101-3p
- hsa-miR-6779-5p
- hsa-let-7d-5p
- hsa-let-7g-5p
- hsa-miR-655-5p
- hsa-miR-375-3p
- hsa-miR-6771-5p
- hsa-miR-4458
- hsa-let-7i-5p
- hsa-miR-7106-5p
- hsa-miR-8077
- hsa-miR-7160-5p
- hsa-miR-4645-5p
- hsa-miR-149-3p
- hsa-miR-6746-5p
- hsa-miR-3689b-3p
- hsa-miR-603
- hsa-miR-376c-3p
- hsa-miR-1273h-5p
- hsa-miR-26b-5p
- hsa-miR-377-5p
- hsa-let-7e-5p
- hsa-miR-490-3p
- hsa-let-7b-5p
- hsa-miR-4649-3p
- hsa-miR-3689a-3p
- hsa-miR-1292-3p
- hsa-miR-6780a-5p
- hsa-miR-6134
- hsa-miR-1827
- hsa-miR-335-5p
- hsa-miR-6516-5p
- hsa-miR-1910-3p
- hsa-miR-93-5p
- hsa-miR-8064
- hsa-miR-6880-5p
- hsa-miR-6499-3p
- hsa-let-7c-5p
- hsa-miR-30b-3p
- hsa-miR-6799-5p
- hsa-miR-6831-5p
- hsa-miR-6808-5p
- hsa-miR-4302
- hsa-miR-34a-5p
- hsa-miR-4478
- hsa-miR-7851-3p
- hsa-miR-485-5p
- hsa-miR-3689c
- hsa-miR-3927-3p
- hsa-miR-8485
- hsa-miR-4728-5p
- hsa-miR-4692
- hsa-miR-6884-5p
- hsa-miR-940
- hsa-miR-4673
- hsa-miR-1-3p
- hsa-let-7f-5p
- hsa-miR-4537
- hsa-miR-6511a-5p
- hsa-miR-4768-3p
- hsa-miR-3192-5p
- hsa-miR-455-3p
- hsa-miR-582-5p
- hsa-miR-4722-5p
- hsa-miR-3929
- hsa-miR-6893-5p
- hsa-miR-3689d
- hsa-miR-665
- hsa-miR-4451
- hsa-miR-4500
- hsa-miR-298
- hsa-miR-6840-3p
- hsa-miR-1911-3p
- hsa-miR-4717-3p
- hsa-let-7a-5p
- hsa-miR-6785-5p
- hsa-miR-6883-5p
- hsa-miR-6851-5p
- hsa-miR-6086
- hsa-miR-4514
- hsa-miR-98-5p
- hsa-miR-7847-3p
- hsa-miR-216b-3p
- hsa-miR-648

microRNA set: L-phenylalanine catabolic process (GO:0006559)
